Set: prorenin
Species: Homo sapiens
Database: Harmonizome dataset GeneRIF Biological Term Annotations
Set type: biological term
Association: gene-biological term associations from literature-supported statements describing functions of genes
Measurement: association by literature curation

Genes (13):
AGTR1, ACE2, PTGS2, ATP6AP2, AGT, ZBTB16, RELA, MAPK1, REN, MAPK3, MAS1, ADAM19, ACE
